Cell type: Mature v2a, Spinal cord
Species: Mus musculus
Database: singleCellBase
Papers: Single cell transcriptomics reveals spatial and temporal dynamics of gene expression in the developing Mouse spinal cord
Tissue: Spinal cord

Markers, PMID 30846445 (1):
- Vsx2 (visual system homeobox 2)
